# ONECUT1 (one cut homeobox 1)

Organism: Homo sapiens
Source: ChEA3 tissue library, liver
Content: genes co-expressed with the factor in samples of this tissue

Co-expressed genes (300):
CSTP1, NRN1, RP11-811O14.1, CST5, GPR50, RP11-366M4.8, EDC3, RP11-644F5.15, CDH16, ERICH4, FABP3, HSD11B2, FXYD2, GPR15LG, RNF157, LIPM, IRX6, PSORS1C2, DPEP1, SLC13A2, ANPEP, LGALS2, NEUROG3, RP11-5P18.10, PAQR8,
MACROD2, PALM, CAMKV, UGT1A5, FAM131C, NTSR2, TRIM54, ANO3, AVP, SSTR3, HSD3B2, RAB42, NR1I3, MTCO2P12, C11orf86, LINC03040, RP11-158N24.1, AGTR2, RP1-169I5.4, NWD2, SLIT1, SLC5A1, DRD5P2, SLC6A20, GUCA1C,
VWA7, RP11-554D15.2, GAL3ST1, FOXG1, AVPR1B, TMEM198, ENTPD2, SMIM24, ADRA2A, HNF1A, CBLN2, SFTPD, TRAV33, TTC39A, KCNJ4, GUCA2B, SLC51B, USH1G, SLC34A3, CTXN3, SPON1, DHDH, HOXD8, RASGEF1A, MEIOB,
DBX2, LRFN2, CDHR1, AC073869.2, MYO7B, ITPK1, CAPN6, RP11-552J9.12, KBTBD11, CEBPA, MYOM3, BAIAP2L2, REC8, MXD4, AC010975.2, SBK2, PRSS33, AC021016.7, ADGRG2, AC009480.4, MYBPC1, HKDC1, ALDH3B1, CTD-2233C11.3, ALDOC,
MRPS16P1, GLP1R, CES2, ANXA13, CIDEC, ST6GALNAC4, TMEM141, ADCY5, RP4-560B9.4, GPR153, NAALADL1, OR2T34, UPK3A, TNFSF13, AOC3, AC007192.4, HLFP1, KCNH6, TCN2, INHA, RBCK1, DHCR24, GLTPD2, RP11-176H8.3, CGREF1,
NR0B1, CLCN2, CDKL2, TBC1D16, ECM1P1, BCAR1P2, ASPNAT, CLMB, RP11-478H13.4, NR1I2, AC007560.1, TMEM248P1, ACO2, HOXD9, SLC6A8, OACYLP, MGAT4B, CCDC140, SLC25A23, SEMA4G, SUSD4, GJB6, NEFH, IGHVII-78-1, RPL23P10,
INTS6P1, ZNF444P1, MUC5AC, FRMPD2B, VSTM2L, GAS2L2, AC007325.2, EN1, TJP3, YBX1P2, NYX, NPW, SLC25A6, RP11-252I13.1, RASL11A, DDN, PEPD, STARD10, FBXO17, RP11-573D15.1, GHDC, WFDC5, RP11-293I14.2, BRSK2, CBY3,
IL22RA1, IL18, RP4-639J15.2, DDC, RP11-323I14__A.1, USP2, NKX1-2, HAGHL, SHISAL2B, GAA, LPAR3, BCAT2, KCTD9P3, SNCG, DCX, EDN3, MPI, C14orf180, SLC23A1, TTLL6, AC027612.4, EIF4A2P5, ABCA3, ESRRA, SLC29A4,
CRB3, ACSF2, UBALD2, TPBGL, TOMM40L, SYN3, TRAP1, RPS15P9, NAA35, GPD1L, RAB40C, NEFMP1, NIPSNAP1, HOXD3, TMEM238, UNC93B3, CD68, ZNF219, CCDC85C, BTBD2, DUSP26, HDHD5, VIL1, AJM1, MAB21L4,
RP11-3K16.1, GUCD1, HMSD, APH1A, ARRB2, CNDP2, RP11-549A6.1, RARA, SLC5A4, ASIC1, SLC6A19, CHST13, PLA2G3, MTND2P17, RP11-757F18.3, RP11-564C4.4, TST, RBP2, SDC1, TRIB3, MYH14, NDUFB11P1, MYF6, CCR9, RP11-489C13.1,
SNX15, ATP5PBP4, MAB21L2, PPP1R16A, ST18, RP11-805F19.4, HOXD11, RPS5, RTN4R, TTC23, RP11-364P2.2, SAPCD2P1, DNM2, RP11-690C23.4, TMEM61, EHF, RP11-340M11.1, SLC51A, NCKIPSD, AHCY, KBTBD13, LYPD2, MAP7D2, RRAD, REPIN1,
ARRDC2, NPC1L1, FADS6, S100P, CDC42EP4, SCD, SPHK2, LHB, ZNF768, ZBED3, TTBK1, CORO2A, FGFR3, CLN6, PIGZ, IL21, NHERF1, NR2F6, TRAV30, HMGB3P11, PRR15L, FZR1, MARVELD3, TTC22, KCNK5
